Compound: ketamine
Species: Homo sapiens
Database: DSigDB
Evidence: approved drug, ChEMBL activity

Targets (2):
- GRIN1 (glutamate ionotropic receptor NMDA type subunit 1)
- GRIN2A (glutamate ionotropic receptor NMDA type subunit 2A): Activity 0.0 Unspecified
